regulation of calcium ion-dependent exocytosis
Homo sapiens, Harmonizome dataset GO Biological Process Annotations

Any process that modulates the frequency, rate or extent of calcium ion-dependent exocytosis. (Gene Ontology, GO_0017158)

Link: http://amigo.geneontology.org/amigo/term/GO:0017158
Set type: biological process
Association: gene-biological process associations from curated gene annotations
Measurement: association by literature curation

Genes (55):
SYT3, SYT1, CRISP1, GLRA1, RPH3AL, CLTRN, SYT12, SYT10, STXBP3, CDK5, PLB1, C2CD4A, SYTL5, RPH3A, SYTL1, SYTL3, DOC2B, SYT4, STXBP1, RAP1B, SPINK13, TC2N, ZP3, C2CD4B, ADRA2A,
SYT2, SYT8, ZP2, CACNA1H, TRIM9, SYT6, SYTL2, SYT11, SYT14, SYTL4, B4GALT1, ZP4, CDK5R2, NOTCH1, SYT7, REST, CACNA1G, SYT13, SYT17, SPINK1, DOC2A, PKDREJ, SYT16, TRPV6, PLCB1,
SERPINA10, SYT9, SYT5, SCAMP5, CACNA1A
